Organism: Saccharomyces cerevisiae S288C
Source: Gene Ontology annotations
Aspect: molecular function
Evidence codes: IDA direct assay

Genes annotated directly (2):
- EAF3 (Eaf3p): enables, IDA (has input HHT1; has input HHT2) PMID:16364921
- NTO1 (Nto1p): enables, IDA PMID:17142463

GO term: histone H3K36me3 reader activity
A histone reader that recognizes a histone H3 trimethylated at lysine 36.
Identifier: GO:0140003
Parent terms: is a histone H3 reader activity
